Relations of Homo sapiens CYP4A11 in curated interaction databases, through Pathway Commons

CYP4A11 interacts with ATF2 (BIND) [PMID 15546613]; CYB5A (BioGRID) [PMID 10660572]; CYP4A22 (IntAct/BioGRID) [PMID 28514442]; E2F1 (BIND) [PMID 11799066, 11799067, 15706352, 15731768]; E2F2 (BIND) [PMID 15706352]; E2F3 (BIND) [PMID 15706352]; E2F4 (BIND) [PMID 11799066, 11799067, 15525513, 15706352, 15782160, 15861133]; EGR2 (BIND) [PMID 11909874]; EGR3 (BIND) [PMID 11909874]; FGF18 (BioGRID) [PMID 10660572]; FOXM1 (BIND) [PMID 15654331]; JARID2 (BIND) [PMID 15542826]; JUN (BIND) [PMID 15546613]; KDM5A (BIND) [PMID 15949438]; MBD1 (BIND) [PMID 14633992]; MECP2 (BIND) [PMID 14633992]; MED6 (BIND) [PMID 15808511]; PARP1 (BIND) [PMID 15808511]; PIK3R1 (BioGRID) [PMID 18624398]; PIK3R5 (IntAct) [PMID 18230642, 18624398]; POLR2A (BIND) [PMID 15899964]; RB1 (BIND) [PMID 15949438]; RBL2 (BIND) [PMID 15525513, 15861133]; RHOBTB1 (BIND) [PMID 15949438]; SMARCA4 (BIND) [PMID 15780937].
CYP4A11 interacts with TAF1 (BIND) [PMID 15899964, 15988478]; THRA (BIND) [PMID 15808511]; ZBTB33 (BIND) [PMID 15543138].